chromosome (GO:0005694)
Caenorhabditis elegans, WormEnrichr library GO Cellular Component AutoRIF Predicted zscore

Set type: genes predicted for the term from their co-expression with genes already linked to it

Genes (200):
aap-1, alg-5, ani-1, ani-2, apc-1, apc-17, aspm-1, athp-2, B0432.10, bath-2, bath-34, bltp-2, brf-1, btf-1, C08F8.3, C09D4.4, C13G5.2, C16C8.12, C17G10.1, C28A5.1, C30G12.6, C32D5.10, C50B6.3, C50F2.2, cec-6,
cep-1, cfp-1, citk-2, cku-70, clk-2, coh-3, ctf-4, ctnb-1, cyk-4, D1044.6, daf-18, dcr-1, deps-1, dna-2, dnsn-1, dog-1, dom-3, drp-1, dscc-1, duo-1, duo-3, egc-2, ego-1, eri-1, exo-1,
F13D12.5, F25G6.9, F26G1.1, F46B6.5, F48A11.4, F52C6.3, F55A11.4, F56D2.2, fan-1, fbxa-129, fbxa-198, fbxa-206, fcd-2, gld-3, gldr-2, glp-1, gon-4, gro-1, H04D03.2, hcp-1, hcp-2, hda-6, herd-1, heri-1, him-1,
him-17, hira-1, hpr-17, hrpk-2, hsr-9, icp-1, ints-2, ints-4, ints-7, isw-1, K05C4.4, klp-18, klp-19, knl-2, let-99, lex-1, lin-54, lin-65, lotr-1, M01F1.8, madf-8, mbtr-1, mes-4, met-2, mip-1,
mip-2, mog-7, morc-1, mre-11, msh-2, msh-5, msh-6, mtr-4, mut-7, nefr-1, nfx-1, nmy-2, nol-10, nop-1, npp-10, npp-15, npp-21, npp-3, npp-5, npp-6, npp-8, nyn-1, nyn-2, orc-1, orc-4,
pid-5, pig-1, pigg-1, plk-1, pola-1, pold-1, pole-1, polq-1, R05H10.3, R06C7.2, R07B7.2, R09A8.2, R119.1, rad-50, rad-51, rad-54.L, rga-3, rif-1.1, rmh-1, rod-1, rpap-2, rpc-1, rpoa-2, rrf-3, rsa-2,
rtel-1, scc-1, scc-3, set-14, set-21, set-24, set-5, shq-1, sin-3, slfl-3, smc-4, smc-5, smc-6, smgl-2, snpc-1.2, snpc-4, spd-5, spr-5, sumv-1, syp-5, T07F8.4, T24D1.2, T26A5.2, taf-11.3, tdpt-1,
teg-4, tftc-3, tim-1, ubr-5, ulp-2, usp-46, W04B5.5, wago-1, wee-1.3, wrn-1, Y14H12B.2, Y24F12A.1, Y37H2A.18, Y50D4A.1, Y57A10A.4, Y57A10A.5, ythc-2, ZC317.7, zen-4, zim-2, zim-3, ztf-1, ztf-18, ztf-8, zyg-9
